Organism: Homo sapiens
Source: ChEA3 tissue library, colon
Content: genes co-expressed with the factor in samples of this tissue

Co-expressed genes (300):
LRRC57, BORCS8, GRAMD4P3, C15orf40, GEMIN6, TAF8, ZNF665, CA5A, AC073065.3, ZNF556, ASTN2, SCAI, RP11-536C10.3, GABPB2, ZNF347, CTD-2521M24.4, ZBTB8A, FBXL18, SLC27A5, RP11-153I24.5, ZNF793, CCDC90B, XPNPEP3, ZNF70, ZNF506,
KCNJ6, ZDHHC24, IGHVII-30-43, METTL21A, ADAMTSL3, ZNF850, KPNA5, C5AR2, AGO3, ZNF66, FAM221A, WDR31, AP1M1, PCDH11Y, SLC35E3, HELB, RP4-701O16.5, CNKSR3, RP11-124D2.7, TMEM45A, ZNF426, TRIM72, AL136097.1, RP11-307A17.2, CFAP54,
YIPF4, MAB21L3, CFAP97D1, KIAA1328, TMEM212, ZNF791, RIMS2, RPS6KA5, RP11-566K19.12, METTL2B, CRX, NEDD4, MYLK3, C12orf76, ZNF585B, ZNF26, ODF2L, ZBTB8B, RP11-570L14.1, TMEM192, WDPCP, RILPL2, RP11-47I22.4, TMEM182, CHST12,
ZNF554, CDHR4, MTFMT, CCR4, AC110926.4, ATXN3, SAG, ASB3, TSPAN10, LRCH3, MROH7, RP11-208P4.1, ZNF766, MPLKIP, FUT8, NKAP, E2F3P2, PGM5P2, SOD2, HINFP, BLOC1S6, SFT2D2, AL354828.1, ZNF283, REXO1L1P,
LDHBP1, ATP9B, ZNF431, AC004813.1, ZNF383, FTO, ZNF726, MTO1, ZNF490, ZNF90, SHISA9, TBC1D8B, GATD1, IRGQ, PRR19, RP11-331G2.6, MORC4, ZNF8, HNRNPA1P40, AC005176.2, HEMK1, DNAAF1, C17orf75, RNFT2, FSIP2,
CYP3A43, SMAD2, ZNF713, AS3MT, USP8, BTBD19, POLR2J3, CTC-281F24.3, PACRGL, RNF115, AC111200.2, TARM1, CTC-539A10.7, PGBD4, DIRAS2, STAC2, DNAJC10, NME7, PCSK5, RP11-586D19.1, ZNF7, ZNF724, CCDC125, SLC36A2, ZNF527,
CEACAM22P, FAM228B, SVOP, CFAP74, LYRM4, TRIM73, ARIH2OS, MYT1L, TCEANC2, ZNF382, RP11-10O17.1, TBC1D32, HOOK3, QTMAN, NPFFR1, SLC60A2, WTIP, AC019109.1, CCDC122, KCNE4, HAP1, TMEM116, ORC4, AC109486.1, PCDHGA6,
CYSLTR1, IFT22, FAM153CP, P2RX5-TAX1BP3, NDUFV3, RPAP2, MIPOL1, INGX, HERC4, GOLGA6L22, HAUS3, AF111168.1, MLANA, ARL10, LCA5L, SEPTIN7P2, MTRFR, ALG11, RIPPLY3, SLC26A8, IAPP, DNAJC5B, BOLL, XKR4, HHLA1,
SPACA9, FLG2, ZSCAN30, SFI1, ZC3H8, AC017081.1, AC017081.3, CATSPERG, C2orf81, MIR9-1HG, MPV17L, DLEU1, KCNG4, TCF23, ZNF765, ORAI2, KYNU, HMGB1P39, ZNF445, ZNF519, INTU, ZNF101, AC008565.1, YAF2, HNRNPA1P54,
CTRC, LRTOMT, MORN3, TRIM16L, ARSG, ABCA13, MTND2P12, SMYD4, MDM4, ZNF557, CFLAR, SCAND2P, CCNB3P1, SSTR2, MEIOC, AP4S1, INPP5B, NANOG, ZNF843, PRSS27, FAM241A, RP11-77H9.1, LAMB4, ZNF891, TMEM266,
BBS5, SCLY, ELMOD1, ANKLE2, SYNPO2L, RP11-15G8.1, KCNB1, HOGA1, CSPG4P12, FEM1A, FRK, HTN3, ALG14, MMS22L, CCDC150, RPS6P20, NIFKP4, INTS6, MAP1LC3C, OPA3, PAAF1, GPR82, ZNF19, CA5B, ZNF788P,
PABIR3, TTC7B, RNF222, FAM227A, DNAL1, ZNF670-ZNF695, C4orf36, DNTTIP2, CYP4F8, CLN5, ZNF677, SYT5, ZSCAN22, DAND5, LIN28A, FAM74A4, TERB1, NRDE2, CRYZL1, ZNF567, THAP6, HYPK, USP33, ACBD7, SFXN2

Transcription factor: ZBTB25 (zinc finger and BTB domain containing 25)
